Organism: Homo sapiens
Source: Enrichr library Orphanet Augmented 2021
Set type: genes associated with a disease
Resource: http://www.orphadata.org/

Genes (101):
AASDHPPT, ABCE1, ADSL, AGPS, AKR1B1, ANP32E, API5, ATP5PO, ATXN10, BLMH, C1QBP, C8orf88, CCT8, COPS3, DDX47, DDX50, DIMT1, DLL3, DPH5, DUT, EEF1A1, EID1, EIF3F, EIF3L, EIF3M,
EXOSC9, EXTL2, FAR1, GLMN, GNPDA2, GPR180, GPX1, GSPT2, GSTP1, H2AZ1, HNRNPA1, HNRNPC, HNRNPDL, HNRNPR, HPF1, IPO5, LARS1, LDHB, MAP7D3, MDH1, MSN, MTMR2, NAE1, NAP1L1, NAP1L4,
NARS1, NDUFAF4, NONO, NUDT21, NUP93, OBI1, OSBPL3, OXCT1, PARP1, PJA1, PLRG1, POLR2B, PRPS1, PSAT1, PSIP1, RAN, RANGRF, RBBP4, RNF145, RPA2, RPL4, RPL5, RPL7, RPS23, RPS3A,
RPSA, RPSAP41, SAAL1, SACS, SDHAF3, SERBP1, SF3A3, SLC16A1, SNRNP40, SRI, SSRP1, STMN1, STRAP, TCEAL8, TCP1, TFCP2, THYN1, UBA2, UBA3, UQCRH, VBP1, VDAC3, VIM, XRCC5, XRCC6,
ZNF280B

Set: Glycogen storage disease due to lactate dehydrogenase H-subunit deficiency ORPHA:284435
